microRNA set: positive regulation of cell cycle process
Species: Mus musculus
Database: miEAA, miRPathDB GO Biological process mature

microRNAs (14):
- mmu-miR-135a-5p
- mmu-miR-135b-5p
- mmu-miR-142a-5p
- mmu-miR-186-5p
- mmu-miR-1a-3p
- mmu-miR-206-3p
- mmu-miR-222-3p
- mmu-miR-23a-3p
- mmu-miR-23b-3p
- mmu-miR-449b
- mmu-miR-449c-5p
- mmu-miR-511-5p
- mmu-miR-532-5p
- mmu-miR-582-5p
